# cysteamine dioxygenase activity

Organism: Macaca mulatta
Source: Gene Ontology annotations
Aspect: molecular function
Evidence codes: IBA biological aspect of ancestor; IEA electronic annotation

Catalysis of the reaction: cysteamine + O2 = H+ + hypotaurine.

Genes annotated directly (1):
- ADO (2-aminoethanethiol dioxygenase): enables, IEA; IBA

Identifier: GO:0047800
Parent terms: is a oxidoreductase activity, acting on single donors with incorporation of molecular oxygen, incorporation of two atoms of oxygen
